Organism: Homo sapiens
Source: Harmonizome dataset DisGeNET Gene-Disease Associations
Set type: disease
Association: gene-disease associations curated from genetic association studies
Measurement: genetic association by data aggregation from genome-wide association and other genetic association studies

Genes (19):
- ACP3 (acid phosphatase 3)
- ASAP1 (ArfGAP with SH3 domain, ankyrin repeat and PH domain 1)
- ASAP2 (ArfGAP with SH3 domain, ankyrin repeat and PH domain 2)
- ATP7A (ATPase copper transporting alpha)
- CPAP (centrosome assembly and centriole elongation protein)
- DESI1 (desumoylating isopeptidase 1)
- MRPS30 (mitochondrial ribosomal protein S30)
- MTPAP (mitochondrial poly(A) polymerase)
- NOS3 (nitric oxide synthase 3)
- PAPOLA (poly(A) polymerase alpha)
- PDAP1 (PDGFA associated protein 1)
- PIEZO1 (piezo type mechanosensitive ion channel component 1 (Er blood group))
- POMC (proopiomelanocortin)
- REG3A (regenerating family member 3 alpha)
- RHAG (Rh associated glycoprotein)
- SLC35G1 (solute carrier family 35 member G1)
- STOM (stomatin)
- TFRC (transferrin receptor)
- TUSC2 (tumor suppressor 2, mitochondrial calcium regulator)

Gene list: Stomatocytosis
The presence of erythrocytes with a mouth-shaped (stoma) area of central pallor on peripheral blood smear. (Human Phenotype Ontology, HP_0004446)
Link: https://www.disgenet.org/browser/0/1/0/C1861455
